# N-acetylglucosamine-6-sulfatase activity

Organism: Canis lupus familiaris
Source: Gene Ontology annotations
Aspect: molecular function
Evidence codes: IBA biological aspect of ancestor; IEA electronic annotation

Catalysis of the hydrolysis of the 6-sulfate group of the N-acetyl-D-glucosamine 6-sulfate units of heparan sulfate and keratan sulfate.

Genes annotated directly (3):
- GNS (glucosamine (N-acetyl)-6-sulfatase): enables, IEA; IBA
- SULF1 (sulfatase 1): enables, IEA
- SULF2 (sulfatase 2): enables, IEA

Identifier: GO:0008449
Synonyms: N-acetylglucosamine-6-sulphatase activity
Parent terms: is a sulfuric ester hydrolase activity
